# ZNF572 (zinc finger protein 572)

Organism: Homo sapiens
Source: ChEA3 tissue library, upper GI
Content: genes co-expressed with the factor in samples of this tissue

Co-expressed genes (300):
TSSK6, ANXA2P1, ALG1L6P, SSTR5, TIGD3, HMX1, HOXD11, VAX2, PAX7, NEK2P4, RP11-262H14.5, GEMIN8P4, EGFR, SCD, EMX1, ULBP3, SLC9A3P2, RP11-989E6.13, TEX19, XRCC6P2, NECAB2, KLK14, GJA3, IQCJ-SCHIP1, RP5-961K14.1,
SLC25A5P5, KCNJ5-AS1, C1QL4, KRT74, COL17A1, ALX4, LHX3, TLX1, HOXD13, SUMF2, LMNB1, FOXM1, DUSP5P1, FAM53A, PRPS1P2, KRT9, RP11-146E13.5, ABHD17AP4, AL021546.6, PSPHP1, CCT5, SSU72L5, CDC25B, YWHAG, POTEF,
HOXD12, CCDC187, YBX1P2, RP11-598P20.3, SRP9P1, PKM, RP11-274B21.4, PDIA3, RP11-5P18.10, RP11-500M8.7, TP53TG5, XRCC6, YBX1, YWHAZP2, SSU72L2, MTSS2, WNT3A, FIBCD1, MYBL2, ITGA6, RP4-734P14.4, AC112229.1, EIF4H, PKDREJ, AHCY,
EEF1A1P16, FASN, EIF5A, AC090945.1, HNRNPA3P10, HDGF, MYOF, VAV2, HOXC10, MTX1LP, NUP188, FAM201B, TSSK5P, NONO, RP11-434D2.11, CDH3, RP11-603B24.2, YWHAZP4, CRYBB2, CCT6A, ESPNL, RANP1, POM121, HSPE1P3, HMGA1P8,
RPL9P29, PPIAP9, MCM7, RP11-244F12.1, INHA, PRNP, KRT8P14, HTR6, PADI3, GOT2, HNRNPA3P12, AC018641.7, HOXC13, MSN, TVP23C-CDRT4, VOPP1, PFN1, PLK1, HNRNPA1P59, ADAR, CSE1L, UBQLN4P1, NUP210, LAMA5, VSTM5,
NUDT4B, NUDT4P2, SAPCD2, SH2D2A, IARS1, RP11-216L13.21, BNIP3P11, SF3B3, HNRNPA1P8, RP4-641G12.4, C11orf42, RANGAP1, ARTN, CS, PCNPP1, SLC7A5, ATP5MF-PTCD1, OR7C2, NCAPD2, AC011290.5, SLC3A2, RP11-61N20.3, FSCN1, HNRNPA1P26, SETP14,
CCT3, CCT5P2, RP11-540B6.2, GAPDHP65, ACTL8, DEFB126, OXCT2, RP11-390G14.1, MMP14, SNRPFP1, GTF2IP5, RP11-529F4.1, GOLGA8K, HOXC9, DARS2, GANAB, DBF4P1, RP3-323B6.1, WNT7B, UGT1A3, LPCAT1, ISY1-RAB43, GAPDHP38, ANKRD63, RPS2P5,
HSPE1-MOB4, EIF4A1P7, NSUN2, FERMT1, EN1, LGALS3BP, CHCHD2P8, ELF4, POLD2P1, CAV1, RPSAP76, CAPRIN1, PSME2P2, RCC2, XRCC6P5, AJUBA, IRAK1, CYP2F2P, RPL7AP58, GAPDHP58, RP11-343C2.11, SCDP1, G6PD, SENP3-EIF4A1, ALPP,
RPN2, HSPD1, EIF3C, CHCHD2, B4GALT5, UBQLN1, ITGB4, KLK6, BTBD16, ANKRD52, PPP1R26, ACTBP1, RP11-381E24.1, GAPDHP69, TPD52L2, EIF3B, KRT8P13, SPANXC, GAPDH, CTD-2033A16.2, TPX2, ARF3, KRT8P48, EIF5AP4, AC078899.1,
ANLN, CTC-308K20.3, CRYZP1, MLNR, HSPD1P5, XPOT, HSFX1, IRX2-DT, HNRNPK, SLC7A8, SPANXA1, SPANXA2, RP11-571M6.15, EIF4G1, ISG15, ITPRID2, H2BW1, RP5-850E9.3, LY6E, CAPN1, TPI1P2, OAS3, IARS2, ZNF488, KCNH4,
PXN, EEF1A2, KPNA2, ANXA8, ATP5F1B, RANP6, EEF1A1P26, NUTM2F, GTF2IP4, RFWD3, ST13P4, ATP1A1, RP11-766H1.1, KRT8P7, NRG1, IMPDH1P6, AARS1, MCM4, RP11-447H19.1, RP11-630I5.1, UGT1A6, MT-CO1, POTEKP, SPR, CEP55,
PSPH, ACTBP2, HNRNPKP1, BNC1, LMNA, RAI1, RPL8, UGT1A2P, PRRC2B, ATOH7, PRKDC, PKMP5, VN1R81P, TAS2R38, GARS1, SLC16A1, HSP90AB1, ANXA2P3, CTD-3074O7.11, ALPG, PSAT1, GART, HNRNPA3P1, RP11-550F7.1, EIF4A1P10
